# HOXA6 (homeobox A6)

Organism: Homo sapiens
Source: ChEA3 tissue library, upper GI
Content: genes co-expressed with the factor in samples of this tissue

Co-expressed genes (300):
BMP4, SERPINA12, RP11-504P24.5, LLPAC-136A2.1, MTND2P11, RP11-395M19.1, MCHR2, RPL23AP65, ZNF695, COL16A1, NR2F1, VCPKMT, NDUFB1P2, RP11-235D19.2, MTCYBP14, RP11-290L1.4, CTD-2545M3.6, POP4, SIX2, RPS27, DNAJB1, RP11-727F15.14, CCDC68, A1CF, TCF21,
SIGLECL1, GCNT7, C18ORF21, RPL12P36, CTD-2587H24.1, SETBP1, RPS4XP9, YTHDC1, RP11-713H12.2, SLC47A1, GPC6, HSPA12A, CPED1, RP11-1094M14.1, LANCL2, RPL5P24, PLK5, RHBDL3, RPL30, PABPC1P3, ZFP37, EPS8, ATP5PBP1, METTL4, AC073465.3,
RPL22P19, CPXM1, RP4-682C21.2, CTRC, MED8, EMP3, PXK, ATP6V0E1P1, EYA4, PRDM6, TNFSF9, CDC7, NEIL3, SPDYE21, RPL23AP37, RPL7, PJA1, BARX1, IRF1, UBTFL8, CDH11, HMGN1P20, HNRNPA1P3, PKMP3, PES1P2,
TVP23BP1, NPHP3-ACAD11, CCN1, RPL13A, SYT15, OLFML3, C11orf96, ENOX1, DCST2, RPL27A, CDKL3, RPL13AP7, KCTD17, RPL7P36, RERG, COL6A4P2, DDX10, NUP210L, RPL11, MOV10L1, ZNF887P, SLITRK6, TMEM150C, MIOX, CLEC4C,
CTH, RP11-522B15.1, NTF3, SRSF7, AC243687.1, RPL7P6, ADAM28, SNAI2, STARD6, ZNRD2, RPS25, RPL39P36, MFAP4, RPL31, DNM3, RPL36AP33, RP11-108M9.5, CREB5, HOXA5, CDCA3, HMGB1P41, LETM2, ALKAL2, SLC25A30, MICB,
DNAJC5G, UBA52P7, MOCS1, NUP85, ADAMTSL5, RPL15P18, RPL5P28, DACH2, CENPW, HYLS1, POLR2G, FAM180A, COL14A1, RP11-624L12.1, PXDNL, ZIM3, POGLUT2, TSHZ3, TMEM176B, RPL37A, MYLIP, RPL21P111, ABCG2, RPS29, RHOBTB3,
CNTNAP5, TMA16, RP11-467L13.5, PABPC4L, KCNB2, RP11-340I6.4, PDE8B, CACHD1, UBE2V1P2, LOC102724594, WASF4P, PCDH7, AC013429.5, WASH2P, WDR73, NDUFB11, RBMXL1, PTN, FBXL7, FAUP1, VN1R1, HNRNPA1L3, SCAND3P1, HEMK2, SLC16A9,
RP11-697E2.6, RPL12P12, RP11-48B14.1, CTCFL, DMAC2, SAYSD1, RP11-724O16.1, H3-3B, MOB3B, TFPI2, LRRN1, TET1, RPL23P2, SUZ12, RPL34, HHIP, USP16, HSD17B7P2, ZNF442, NCBP2AS2, ZNF225, SGO1, LEP, PNRC2, RP11-156G14.6,
RP11-129B9.1, C8orf76, TWSG1, RPS20, RP11-406H23.5, RPS12, NINL, HSP90AA5P, RPP30, NBPF17P, RP11-492M23.2, HYPK, NPPC, RP11-144C15.2, UTP11, ATP8B3, CHD6, NBEAP1, RHEB, COIL, FAM117B, SGCE, ZXDB, EEF1A1P12, DTYMK,
NDC80, EFCAB7, LRRC56, METTL21A, PTCHD1, DUXA, RP11-402J6.3, GTF2IP12, KIF20B, YY2, ISCA2, IFI16, MDK, SMARCAL1, CDC25C, SLC22A25, ZNF738, NEURL2, RP5-859M6.1, IGF2BP1, RP11-310N16.1, TNFSF14, NELL1, ZNF181, RPS13,
ACAP1, EGR1, CHI3L1, AC009022.1, RPL24, MRPS24, EPHA3, ARL4D, RPS15A, RP1-278E11.3, RP11-209A2.1, ADAM23, CTC-554D6.1, CRISPLD1, RPL12P33, KCNN2, BDNF, ASB14, RP11-204K16.1, TBX2, ELOCP33, ACSL6, ZNF569, UPF3AP2, RP11-734J24.1,
RP11-382D8.5, PMP22, RPS3AP5, RAD1, NR2C1, ZFHX4, HCFC2, RPS3AP25, RFX1, NR1I3, PLXDC2, SON, AL360294.1, RCN1, GTSE1, DCN, KLHL13, C10orf88, CDK17, TVP23CP1, KMT2E, RPL9P7, RP9, TXNDC15, ELOCP19
